Disease: immunodeficiency 12
Species: Xenopus tropicalis
Database: Alliance of Genome Resources disease annotations
Description: A combined immunodeficiency characterized by decreased titers of specific antibodies and impaired T cells proliferative responses to mitogens that has material basis in homozygous or compound heterozygous mutation in the MALT1 gene on chromosome 18q21.32.
Identifier: DOID:0111988
Synonyms: combined immunodeficiency due to MALT1 deficiency; IMD12
Parent terms: is a autosomal recessive disease; is a combined immunodeficiency
Evidence codes: IEA electronic annotation

Associated genes (1):
- malt1 (MALT1 paracaspase): implicated via orthology, IEA based on MALT1 (Hsa)
